Organism: Dictyostelium discoideum
Source: Gene Ontology annotations
Aspect: molecular function
Evidence codes: IBA biological aspect of ancestor; IEA electronic annotation

Genes annotated directly (4):
- DDB_G0276321 (AMP-dependent synthetase and ligase domain-containing protein): enables, IEA
- DDB_G0276337 (AMP-dependent synthetase and ligase domain-containing protein): enables, IEA
- DDB_G0279561 (AMP-dependent synthetase and ligase domain-containing protein): enables, IBA
- DDB_G0284963 (hypothetical protein): enables, IBA

GO term: medium-chain fatty acid-CoA ligase activity
Catalysis of the reaction: a medium-chain fatty acid + ATP + CoA = a medium-chain fatty acyl-CoA + AMP + diphosphate. A medium-chain fatty acid has an aliphatic tail containing 6 to 12 carbons.
Identifier: GO:0031956
Synonyms: medium-chain fatty-acid-CoA ligase activity; medium-chain-fatty-acid-CoA ligase activity
Parent terms: is a fatty acid-CoA ligase activity
